# LFNG

Organism: Homo sapiens
Source: Harmonizome dataset Pathway Commons Protein-Protein Interactions
Set type: interacting protein
Association: protein-protein associations from low-throughput or high-throughput protein-protein interaction data
Measurement: association by data aggregation

LFNG O-fucosylpeptide 3-beta-N-acetylglucosaminyltransferase. This gene is a member of the fringe gene family which also includes radical and manic fringe genes. They all encode evolutionarily conserved glycosyltransferases that act in the Notch signaling pathway to define boundaries during embryonic development. While their genomic structure is distinct from other glycosyltransferases, fringe proteins have a fucose-specific beta-1,3-N-acetylglucosaminyltransferase activity that leads to elongation of O-linked fucose residues on Notch, which alters Notch signaling. This gene product is predicted to be a single-pass type II Golgi membrane protein but it may also be secreted and proteolytically processed like the related proteins in mouse and Drosophila (PMID: 9187150). Mutations in this gene have been associated with autosomal recessive spondylocostal dysostosis 3. Multiple transcript variants encoding different isoforms have been found for this gene. [provided by RefSeq, Oct 2009] (NCBI Entrez Gene Database, 3955)

Genes (11):
- APP (amyloid beta precursor protein)
- DLK1 (delta like non-canonical Notch ligand 1)
- DLL3 (delta like canonical Notch ligand 3)
- DLL4 (delta like canonical Notch ligand 4)
- JAG1 (jagged canonical Notch ligand 1)
- JAG2 (jagged canonical Notch ligand 2)
- NOTCH1 (notch receptor 1)
- NOTCH2 (notch receptor 2)
- NOTCH3 (notch receptor 3)
- NOTCH4 (notch receptor 4)
- NRF1 (nuclear respiratory factor 1)

Link: http://www.ncbi.nlm.nih.gov/gene/3955
